# Syringocystadenoma Papilliferum

Organism: Homo sapiens
Source: DisGeNET, all sources
Class: Neoplastic Process

Score 0.3 or more (2):
- BRAF (B-Raf proto-oncogene, serine/threonine kinase)
- FGFR3 (fibroblast growth factor receptor 3)

Score below 0.1, mostly text-mined (4):
HRAS, KIT, KRAS, SOX10

UMLS: C0406803
